Gene set: Genes co-expressos com NIBAN1
Species: Homo sapiens
Database: Enrichr library Enrichr Users Contributed Lists 2020
Set type: gene lists contributed by users
Resource: https://maayanlab.cloud/Enrichr

Genes (42):
CAST, CD274, CORO1C, DIAPH1, EDEM1, EHBP1, FBXO32, FLNA, FN1, FRMD5, GAB2, GAB4, GATAD2A, IGSF3, IL1RN, JAK1, KLHDC7B, LCN2, LYN, MICAL2, MSN, MTHFD2, MYO1D, NAMPT, PAK2,
PGR, PHLDB2, PMAIP1, RAP1GDS1, RASGEF1B, RBBP8, ROR1, SETD7, SHMT2, SLC7A1, SLC7A5, SPIRE1, STAM, TBC1D9, TNC, TTL, USP31
